# vascular smooth muscle cell line

Organism: Homo sapiens
Source: Harmonizome dataset TISSUES Text-mining Tissue Protein Expression Evidence Scores
Set type: tissue
Association: protein-tissue associations from automated text-mining of biomedical literature
Measurement: association by text-mining

Genes (286):
TRPC6, TAGLN, KCNQ5, ITPR1, PGM5, EDNRA, GJA5, NOX1, MAPK14, ITPR3, GJA1, UCN, EDN1, AVP, TRPC1, AFAP1, AFAP1L1, TRPC4, AFAP1L2, CTTN, TRPC5, AKT1, CALM3, CALM2, CALM1,
PSMC6, NPR2, MYH11, JUN, SRF, MYLK, PTGFR, SRC, KCNQ4, GJA4, SLC9B2, MOSPD3, ADCY2, TRPC3, DNAH8, CNN1, MYOCD, STIM2, CRHR2, P4HA1, P4HA2, CAV1, CRHR1, HOXA6, XPNPEP3,
FOS, HOXA4, EDN3, MS4A1, VCL, MAP3K9, SELENOT, SKI, PDGFB, RBPJ, CDK2, DGKE, FANCL, NOTCH3, S100A6, S100A11, GPR12, PURB, TH, XPNPEP2, ARHGAP35, CRH, INS, GPR6, NPPA,
NPPC, ORAI2, IGF1, CTNNBIP1, NOTCH4, ACTB, NDRG4, SARDH, DECR1, GUCY2C, NPR1, UCN3, GRK4, ZYX, ACTG1, SVIL, C12orf57, GSS, INSR, MTX1, CPA2, MMP2, KNG1, CDX1, MYEF2,
GSTA3, UTRN, EDN2, GSTA4, GSTA2, GSTA1, SUPT20H, RHOB, GPR3, CIB1, MAPK8, RYR1, CDX4, PLD2, S100A4, PLA2G1B, TPM1, PNPLA2, ORAI3, RPS6KB1, HOXD9, NOX4, SPP1, KCNN4, DGKZ,
HEY1, STC2, USF2, MTOR, TPM4, CDK4, GNA15, PPP1R12A, MMP9, GNA11, CA4, CAV2, HSPH1, RALB, SLC36A1, TACC3, MYH10, ERP29, CNGA2, JAG1, AKR1B1, DGKA, HOXA9, AGTR1, MYO1C,
ADRA1A, CALD1, FKBP1A, RALGDS, MAPK3, BCAT1, GLB1, ATP5PF, ANGPTL6, CCND1, MMEL1, GJC1, PCNA, CREG1, STIM1, ATP2C1, CDC42, AASDHPPT, PLOD2, TMPRSS11D, PTGS2, GIT1, IFITM3, SLC25A16, CREB1,
GATA6, FHL1, ATF1, GNAQ, CASP3, SOD2, GRB2, CAT, RNASEH2A, GSTP1, S100A2, ELN, KAT5, GNB1, MBTPS1, SORL1, TRAF2, DNM2, ELL, GRP, DRD3, PFKM, MAPK1, TRPM4, CACNA1H,
ADRA2B, VASP, GRAP2, MMP10, IGBP1, NTS, C19orf48P, CPM, MME, KCNJ4, GMNN, DRD2, PDS5B, ARAF, NDUFB9, CAMKK2, ACD, SCNN1B, HOXA5, IGKV1-17, KCNJ11, DBH, MEIS1, IFITM2, CLCN3,
ASNS, ABCC3, SCNN1G, ASIC1, ARF1, RPS6, AOC3, MVP, SGPL1, KCNJ12, UCN2, PTGDR, BCKDHB, P4HTM, NEXN, RGS2, AFDN, CACNA1G, HBEGF, CSNK2A1, PLOD1, S100A10, NPEPPS, KCNJ8, HOXA10,
APOD, HEY2, RNASEL, NAGA, PRKG1, PBX1, PRKD1, ARHGAP1, HDAC5, RYR3, CLCA4, ARRB2, SMAD3, ACTA2, PTH1R, ANXA6, NKX2-5, RFC2, ANXA7, PRKAR1A, SERPIND1, KEL, PI3, DAD1, PGF,
TACR1, AKT3, PHB1, NHERF1, XPNPEP1, TACR3, SCN5A, PTK2B, TPM2, CLCA2, LAMP2
